Organism: Homo sapiens
Source: Harmonizome dataset HPO Gene-Disease Associations
Set type: phenotype
Association: gene-phenotype associations by mapping disease genes to disease phenotypes
Measurement: association by data aggregation

Genes (7):
BCKDHA, BCKDK, DBT, ETFA, BCKDHB, ETFDH, ETFB

Set: abnormality of branched chain family amino acid metabolism
Abnormality of a branched chain family amino acid metabolic process. (Human Phenotype Ontology, HP_0010892)
Link: http://compbio.charite.de/hpoweb/showterm?id=HP:0010892
